Organism: Mus musculus
Source: miEAA, GO Annotations indirect mature

microRNAs (42):
- mmu-let-7b-5p
- mmu-miR-124-3p
- mmu-miR-142a-5p
- mmu-miR-15a-5p
- mmu-miR-190a-5p
- mmu-miR-1933-3p
- mmu-miR-26a-5p
- mmu-miR-297a-5p
- mmu-miR-301b-3p
- mmu-miR-3060-3p
- mmu-miR-3065-5p
- mmu-miR-3069-5p
- mmu-miR-3089-5p
- mmu-miR-30e-5p
- mmu-miR-31-5p
- mmu-miR-329-3p
- mmu-miR-340-5p
- mmu-miR-362-3p
- mmu-miR-362-5p
- mmu-miR-370-3p
- mmu-miR-3964
- mmu-miR-425-5p
- mmu-miR-466d-5p
- mmu-miR-466f-3p
- mmu-miR-466i-3p
- mmu-miR-466i-5p
- mmu-miR-466k
- mmu-miR-466l-5p
- mmu-miR-466m-3p
- mmu-miR-466o-3p
- mmu-miR-467f
- mmu-miR-484
- mmu-miR-5101
- mmu-miR-5134-5p
- mmu-miR-543-3p
- mmu-miR-544-3p
- mmu-miR-683
- mmu-miR-743a-3p
- mmu-miR-743b-3p
- mmu-miR-7b-5p
- mmu-miR-880-3p
- mmu-miR-9-5p

microRNA set: cullin family protein binding (GO:0097602)
